Relations of Homo sapiens ARHGEF17 in curated interaction databases, through Pathway Commons

ARHGEF17 interacts with ANLN (IntAct/BioGRID) [PMID 26496610, 31586073]; ATG16L1 (BioGRID) [PMID 37689310]; BCAP29 (IntAct/BioGRID) [PMID 30021884]; CALM1 (BioGRID) [PMID 33961781]; CALM2 (BioGRID) [PMID 33961781]; CALM3 (BioGRID) [PMID 33961781]; CAPZA2 (IntAct/BioGRID) [PMID 26496610]; CHMP4B (BioGRID) [PMID 31586073]; DOCK4 (BioGRID) [PMID 32203420]; DYRK1A (BioGRID) [PMID 30773093]; E2F4 (BioGRID) [PMID 35253629]; ECT2 (BioGRID) [PMID 31586073]; ESR2 (BioGRID) [PMID 29509190]; GSN (IntAct/BioGRID) [PMID 32203420]; H1-5 (IntAct/BioGRID) [PMID 30021884]; IQGAP1 (IntAct/BioGRID) [PMID 26496610]; KIF14 (BioGRID) [PMID 31586073]; LBR (BioGRID) [PMID 32203420]; MAP1LC3B (BioGRID) [PMID 33545068]; MEN1 (BioGRID) [PMID 23508102]; MYH9 (IntAct/BioGRID) [PMID 26496610]; MYO18A (IntAct/BioGRID) [PMID 26496610]; NXF1 (BioGRID) [PMID 22658674]; OTX1 (IntAct/BioGRID) [PMID 32296183]; PRC1 (IntAct/BioGRID) [PMID 31586073, 32203420].
ARHGEF17 interacts with PRDX2 (IntAct/BioGRID) [PMID 32203420]; PRDX4 (IntAct/BioGRID) [PMID 32203420]; PTBP3 (IntAct) [PMID 22575643]; RASL11A (BioGRID) [PMID 33961781]; RASL12 (IntAct/BioGRID) [PMID 26186194, 28514442, 33961781]; RERG (IntAct/BioGRID) [PMID 28514442, 33961781]; RHOA (BioGRID) [PMID 31871319, 32203420]; RNF123 (BioGRID) [PMID 29676528]; RPL10L (BioGRID) [PMID 32203420]; RTRAF (BioGRID) [PMID 32203420]; SFN (IntAct/BioGRID) [PMID 15778465]; SYNPO (IntAct/BioGRID) [PMID 26496610]; TARDBP (BioGRID) [PMID 32203420]; TMOD2 (IntAct/BioGRID) [PMID 32203420]; TP53 (BioGRID) [PMID 23443559]; USP7 (BioGRID) [PMID 36243803]; VIRMA (BioGRID) [PMID 29507755]; WDR83 (IntAct/BioGRID) [PMID 26186194, 28514442, 33961781]; YWHAB (IntAct/BioGRID) [PMID 28514442, 33961781, 36931259]; YWHAG (IntAct/BioGRID) [PMID 28514442, 33961781, 36931259]; YWHAH (IntAct/BioGRID) [PMID 28514442, 33961781, 36931259]; ZBTB18 (IntAct) [PMID 35800763].